Transcription factor: IXR1 (DNA-binding transcription repressor IXR1)
Organism: Saccharomyces cerevisiae
Source: TFLink, small-scale evidence

Targets (8):
- IXR1 (DNA-binding transcription repressor IXR1): array technology/partial DNA sequence identification by hybridization,chromatin immunoprecipitation assay,electrophoretic mobility shift assay [Yeastract]; PMID 20385592, 22189861, 29449612, 24170807, 19807692
- SRP1 (karyopherin alpha): electrophoretic mobility shift assay [Yeastract]; PMID 11115121, 24170807
- HEM13 (coproporphyrinogen oxidase): array technology/partial DNA sequence identification by hybridization,chromatin immunoprecipitation assay,electrophoretic mobility shift assay,northern blot,protein complementation assay,quantitative reverse transcription pcr [Yeastract]; PMID 22703342, 20345897, 27871851, 29449612, 24170807
- SLM1 (phosphatidylinositol 4,5-bisphosphate-binding protein): array technology/partial DNA sequence identification by hybridization,western blot [Yeastract]; PMID 24170807, 21573136, 22189861
- COX5B (cytochrome c oxidase subunit Vb): chromatin immunoprecipitation assay,northern blot [Yeastract]; PMID 8041793, 22703342, 24170807
- RNR3 (ribonucleotide-diphosphate reductase subunit RNR3): reverse transcription pcr,western blot [Yeastract]; PMID 21573136, 24049076, 24170807
- RNR4 (ribonucleotide-diphosphate reductase subunit RNR4): array technology/partial DNA sequence identification by hybridization,reverse transcription pcr,western blot [Yeastract]; PMID 22189861, 29449612, 24170807, 21573136, 24049076
- TIR1 (GPI-anchored mannoprotein): array technology/partial DNA sequence identification by hybridization,chromatin immunoprecipitation assay,electrophoretic mobility shift assay,tag visualisation by enzyme assay [Yeastract]; PMID 11115121, 20345897, 22189861, 29449612, 24170807
